Organism: Sus scrofa
Source: Gene Ontology annotations
Aspect: molecular function
Evidence codes: IEA electronic annotation

Genes annotated directly (1):
- SGSM2 (small G protein signaling modulator 2): enables, IEA

GO term: threonine racemase activity
Catalysis of the reaction: L-threonine = D-threonine.
Identifier: GO:0018114
Parent terms: is a amino-acid racemase activity
